# regulation of sphingolipid mediated signaling pathway (GO:1902068)

Organism: Mus musculus
Source: miEAA, GO Annotations indirect mature

microRNAs (8):
mmu-miR-149-5p, mmu-miR-16-5p, mmu-miR-17-5p, mmu-miR-181a-5p, mmu-miR-19b-3p, mmu-miR-297a-5p, mmu-miR-709, mmu-miR-758-3p
